Gene list: Gastroschisis
Species: Homo sapiens
Database: Enrichr library Jensen DISEASES
Set type: genes associated with a disease
Resource: http://diseases.jensenlab.org/

Genes (9):
ACHE, AEBP1, AFP, EID1, HOXA2, HOXB5, INA, SULT1A4, TMEM37
